Gene list: cbf
Species: Homo sapiens
Database: Harmonizome dataset GeneRIF Biological Term Annotations
Set type: biological term
Association: gene-biological term associations from literature-supported statements describing functions of genes
Measurement: association by literature curation

Genes (17):
ERVW-1, THBS1, RUNX2, FLT3, KIT, JAK2, MYH11, RUNX1, LNPEP, NFYB, GNB3, PLAGL2, CBFB, APOE, RUNX3, RAC1, PLAG1
